Gene set: MPT_INCREASED_CARCINOMA_INCIDENCE
Species: Mus musculus
Database: MSigDB 2026.2.Mm, tumour phenotype ontology
Description: greater than the expected number of any of a variety of malignant neoplasms arising from epithelial cells, occurring in a specific population in a given time period; carcinomas are usually glandular or squamous in origin
Exact source: MP:0002038

Members (193):
A4gnt, Abcb4, Abraxas1, Abraxas2, Acot12, Acox1, Acp3, Actb, Ahr, Anxa7, Apc, Apex1, Atad5, Atm, Atp11c, Atp2a2, Atp2c1, Aurka, Aurkb, B3gnt6, Bap1, Bccip, Becn1, Bhlha15, Bhmt,
Bin3, Brca1, Brca2, Brip1, Btg3, Bub1, Bub1b, Cables1, Cbx7, Ccdc80, Ccndbp1, Cdkn1a, Cdkn1b, Cdkn2a, Cdkn2b, Cdkn2c, Cers2, Chuk, Ctnnb1, Dcc, Ddb2, Dkc1, Dna2, Dnai7, Dok1,
Dok2, Dok3, E2f1, Eaf2, Entpd5, Errfi1, F3, Fah, Fancd2, Fbxo4, Fdx1, Fdxr, Fen1, Fhit, Foxm1, Frmd3, Fshr, Fzr1, Gnai2, Gnmt, Gon4l, Gprc5a, Gpx7, Gtf2ird1, Hck,
Hic1, Hprt1, Hras, Htatip2, Ifng, Il10, Il12rb2, Iqgap2, Kras, Krt18, Lgals3, Lig1, Lig4, Lmo7, Lpo, Ltbp4, Ly6a, Lzts1, Mad1l1, Mad2l1, Mc4r, Mcm4, Mcm9, Mdm2, Men1,
Met, Mir122, Mlh1, Msh2, Msh3, Msh6, Msmb, Muc2, Mus81, Mzf1, Nbn, Ncoa5, Ndrg2, Nf1, Nf2, Nkx2-9, Nr1h4, Nudt1, Ogg1, Paqr3, Pcbp4, Pcsk2, Pinx1, Plk1, Plk3,
Pms2, Pold1, Pole, Polh, Ppard, Ppp2r1a, Prdm2, Prdx1, Prf1, Prkar1a, Prlr, Psmb9, Psme3, Ptch1, Pten, Ranbp2, Raph1, Rassf1, Rassf5, Rb1, Rint1, Rnf20, Rnf8, Robo1, S100a4,
Sart1, Sav1, Scrib, Sfn, Sirt2, Smad3, Smarca4, Smg1, Smurf2, Sod1, Sptbn1, Srpx, Ssbp2, Stag1, Stat1, Stk11, Tcf7, Tes, Tff1, Tgfb1, Tgfbi, Thrb, Tiam1, Tlr2, Tnk1,
Tom1l2, Tpx2, Trim24, Trim37, Trim62, Trp53, Trp53bp2, Trp63, Trp73, Tsc1, Tsc2, Tusc2, Txnip, Uaca, Urah, Vhl, Xpa, Xpc
